Organism: Saccharomyces cerevisiae S288C
Source: Gene Ontology annotations
Aspect: molecular function
Further genes annotated only to more specific terms: 312
Evidence codes: IBA biological aspect of ancestor; IDA direct assay; IEA electronic annotation; IMP mutant phenotype

Genes annotated directly (6):
- LDH1 (triacylglycerol lipase): enables, IDA PMID:21478434
- YPR147C: enables, IDA PMID:29491250; IBA
- DCR2 (phosphoprotein phosphatase): enables, IMP PMID:15590836
- PER1 (Per1p): enables, IBA
- IAH1 (isoamyl acetate-hydrolyzing esterase): enables, IDA PMID:10855721; IEA; IBA
- FSH1 (putative serine hydrolase): enables, IDA PMID:32182256

Genes annotated directly: enables, IEA (11):
BST1, DBR1, DIN7, EXO1, NUC1, RAD2, RAD27, YBL055C, YEN1, YJL068C, YMR262W

GO term: hydrolase activity, acting on ester bonds
Catalysis of the hydrolysis of any ester bond.
Identifier: GO:0016788
Synonyms: esterase activity
Parent terms: is a hydrolase activity
Child terms with annotated genes: single-stranded DNA endonuclease activity (6); ribonuclease MRP activity (9); exonuclease activity (42); sulfuric ester hydrolase activity (1); lipase activity (40); thiolester hydrolase activity (11); DNA endonuclease activity, producing 5'-phosphomonoesters (7); DNA endonuclease activity, producing 3'-phosphomonoesters (6); RNA endonuclease activity producing 5'-phosphomonoesters, hydrolytic mechanism (70); double-stranded RNA-specific ribonuclease activity (3); phosphoric ester hydrolase activity (138); flap endonuclease activity (7); carboxylic ester hydrolase activity (60)
